Disease: combined oxidative phosphorylation deficiency 22
Species: Saccharomyces cerevisiae S288C
Database: Alliance of Genome Resources disease annotations
Description: A combined oxidative phosphorylation deficiency that has material basis in homozygous or compound heterozygous mutation in the ATP5A1 gene on chromosome 18q21.1.
Identifier: DOID:0111498
Synonyms: COXPD22
Parent terms: is a autosomal recessive disease; is a combined oxidative phosphorylation deficiency
Evidence codes: IEA electronic annotation

Associated genes (1):
- ATP1 (F1F0 ATP synthase subunit alpha): implicated via orthology, IEA based on ATP5F1A (Hsa)
